GO term: cell adhesion
Species: Sus scrofa
Database: Gene Ontology annotations
Description: The attachment of a cell, either to another cell or to an underlying substrate such as the extracellular matrix, via cell adhesion molecules.
Identifier: GO:0007155
Parent terms: is a cellular process
Child terms with annotated genes: cell-substrate adhesion (108); cell adhesion mediated by integrin (33); cell adhesion involved in heart morphogenesis (2); cell-cell adhesion (326)
Aspect: biological process
Evidence codes: IBA biological aspect of ancestor; IEA electronic annotation; ISS sequence or structural similarity

Genes annotated directly (7):
- RHOA (ras homolog family member A): involved in, ISS
- COL5A1 (collagen type V alpha 1 chain): involved in, IBA; IEA
- LOC106504268 (protein kinase cAMP-dependent X-linked catalytic subunit): involved in, IBA; IEA
- EMP2 (epithelial membrane protein 2): involved in, IBA; IEA
- VWF (von Willebrand factor): involved in, IEA; ISS
- VCL (vinculin): involved in, IEA; ISS; IBA
- CD9 (CD9 molecule): involved in, ISS

Genes annotated directly: involved in, IEA (147):
A0A286ZWZ6 A0A287AWH9 A0A287B1P1 A0A5G2QNQ2 A0A5G2R1G2 ACAN ADAM17 ADAM9 ADGRE5 AGGF1 BCAM BCAN CAPN15 CD2 CD24 CD34 CD4 CDH1 CDH10 CDH11 CDH12 CDH13 CDH15 CDH16 CDH17
CDH18 CDH19 CDH2 CDH20 CDH22 CDH23 CDH24 CDH3 CDH4 CDH5 CDH6 CDH7 CDH8 CDH9 CDHR2 CDHR5 CELSR1 CELSR2 CELSR3 CNTN2 COMP CTNNA1 CTNNA2 CTNNA3 CTNNB1
CX3CR1 CYP1B1 DAG1 DCHS1 DSC1 DSC2 DSC3 DSG1 DSG2 DSG3 DSG4 EFNB2 EPHB4 F11R F1SNX3 FARP2 FAT2 FERMT1 FREM2 HAPLN1 HAPLN2 HAPLN3 HAPLN4 IBSP ICAM1
ICAM2 ICAM3 ICAM4 ICAM5 IGFBP7 ITGA1 ITGA10 ITGA11 ITGA2 ITGA2B ITGA3 ITGA4 ITGA5 ITGA6 ITGA7 ITGA8 ITGA9 ITGAD ITGAE ITGAL ITGAM ITGAV ITGB1 ITGB2 IZUMO1R
JAK2 JAM3 JUP KITLG LAMA5 LAMC1 LMLN LOC100155738 LOC100512920 LOC100516420 LOC100518417 LYVE1 MADCAM1 MXRA8 NCAM1 NCAM2 NCAN NECTIN3 NECTIN4 PARVA PARVB PARVG PCDH12 PCDH15 PCDH19
PCDHGA4 POSTN PXDN RPSA SELE SELL SELP STAB1 STAB2 SUSD5 SVEP1 THBS1 THBS2 THBS3 THBS4 THY1 TINAG TLN1 TLN2 TNFAIP6 VCAM1 VCAN

Genes annotated directly: involved in, IBA (35):
SIGLEC10, ALCAM, SRC, CCN5, AMBN, PARD3, SIGLEC14, CCN1, PDPN, CCN6, PARD3B, SPON2, A0A287B1T9, SIGLEC5, ADAM18, A0A287ANG8, ADAM32, CCN4, GPNMB, SPON1, CCN2, CDHR3, DPT, MAG, FER,
LOC100049687, ADAM3A, A0A5G2QTR7, ANXA2, CCN3, FES, LOC100515551, LOC110261034, ANXA9, CLDN9

Genes annotated directly: involved in, IEA; IBA (31):
- PCDH10 (protocadherin 10)
- SPP1 (secreted phosphoprotein 1)
- PCDH20 (protocadherin 20)
- CDHR1 (cadherin related family member 1)
- CDHR4 (cadherin related family member 4)
- I3L8B4
- DCHS2 (dachsous cadherin-related 2)
- NINJ1 (ninjurin 1)
- PCDH9 (protocadherin 9)
- LOC100621701 (protocadherin alpha-C2)
- PCDHGB1
- LOC110259515 (protocadherin beta-5-like)
- PCDHB7
- LOC100739498 (protocadherin beta-17-like)
- A0A8W4F942
- PCDHB1 (protocadherin beta 1)
- PCDH11X (protocadherin 11 X-linked)
- PCDH7 (protocadherin 7)
- PCDHA3
- A0A287BAK9
- CD44 (CD44 molecule)
- PCDHGA6
- PCDH17 (protocadherin 17)
- PCDH18 (protocadherin 18)
- LOC100514515 (protocadherin beta-5-like)
- LOC110259512
- FAT4 (FAT atypical cadherin 4)
- LOC100521779 (protocadherin beta-4)
- I3LDU6
- PCDH1 (protocadherin 1)
- LOC100624174 (protocadherin beta-16-like)

Further genes annotated to more specific terms (267):
A0A8W4FHP1, ACTN3, ADAMTS12, ADD2, ADGRL3, AFDN, AMIGO1, AMIGO2, AMIGO3, ANGPTL3, APOA4, ARVCF, ASTN1, ATP1B2, BCR, BLOC1S4, BMP7, BOC, CADM1, CADM3, CADM4, CBLL1, CCDC141, CD177, CD200,
CD47, CD48, CD58, CD6, CD63, CD93, CD96, CDK5R1, CDON, CDSN, CEACAM18, CHL1, CLDN1, CLSTN1, CLSTN2, CLSTN3, CNTN1, CNTN4, CNTN5, CNTN6, CORO1A, CORO2B, CRB1, CRB2, CRNN,
CTNND1, CTNND2, CTTN, CXADR, DCC, DDR1, DLG1, DSCAM, DSCAML1, DSP, EFNA5, ELFN1, ELFN2, EMCN, EMILIN1, ENTPD1, EPCAM, EPDR1, EPHA1, EPHB1, EPHB3, ERBIN, ERN1, ESAM, EZR,
FBLIM1, FBN1, FERMT2, FERMT3, FGA, FGG, FLOT1, FLRT2, FLRT3, FN1, FRAS1, FREM1, FYB2, GATA1, GATA5, GCNT1, GLDN, GPC4, GPR35, GRID2, HMCN2, HOXD3, HPSE, HSPG2, ICOS,
IGDCC3, IGDCC4, IGSF23, IGSF5, IGSF9, IL1RAP, ILK, ITGB3, ITGB4, ITGB5, ITGB6, ITGB7, ITGBL1, JAM2, JAML, K7GLG1, KIF13B, KIF14, KIFC3, KIRREL2, KIRREL3, KIT, L1CAM, LAMB1, LAMB2,
LAMB3, LAMB4, LIMS1, LIMS2, LINGO2, LOC100512905, LOC100517427, LOC100519473, LOC102166402, LOC110261043, LRFN1, LRFN4, LRFN5, LRRC4, LRRC4B, LRRC4C, LSAMP, MEGF10, MEGF11, MEGF9, MICALL2, MIP, MKLN1, MMP24, MMRN1,
MPZ, MPZL2, MSLN, MSN, MUC4, MYOT, MYPN, NECTIN1, NECTIN2, NEGR1, NEO1, NEXN, NFASC, NID1, NID2, NLGN1, NLGN3, NPHS1, NRCAM, NT5E, NTM, NTN4, NTNG1, NTNG2, OLR1,
OPCML, OTOA, P2RY12, PAPLN, PDGFRA, PEAK1, PEAR1, PECAM1, PERP, PIP5K1A, PKP1, PKP2, PKP3, PKP4, PLAUR, PLEKHA7, PLPP3, PLXNB2, PLXNB3, PODXL2, POPDC1, POPDC2, POPDC3, PPIA, PRICKLE1,
PRTG, PTK7, PTPRD, PTPRF, PTPRM, PTPRT, PVR, RADIL, RAP2B, RET, RHOD, RNASE10, ROBO1, ROBO4, RSL1D1, S100A8, S100A9, SCARF1, SCARF2, SCRIB, SDK1, SEMA4D, SERPINB8, SLITRK1, SLITRK2,
SLITRK3, SLITRK5, SMAD6, SNED1, SORBS1, SORBS3, SRCIN1, SRPX2, STK10, STRC, STXBP1, STXBP3, SYK, TACSTD2, TAOK2, TECTA, TEK, TENM1, TENM2, TENM3, TENM4, TGFBI, THSD1, TIAM1, TJP1,
TJP3, TMEM47, TMIGD1, TNF, TNIP1, TSC1, TSPAN11, TUBB1, TYRO3, UBASH3B, UMOD, VEZT, VNN1, VTN, VWA2, WHAMM, ZYX
